Kinase: MAP3K7 (mitogen-activated protein kinase kinase kinase 7)
Species: Homo sapiens
Database: KEA3, PhosphoSitePlus 2021 library
Content: substrates from PhosphoSitePlus

Substrates (28):
POLD2, FLNA, MAP3K7, LDHA, HDAC7, KSR1, TUBB, HDAC5, HNRNPA2B1, RAB1A, HIPK2, TUBA1B, PTPN3, RAB8A, E2F1, MAP2K6, ATAT1, RBMX, TAB1, HSP90B1, EEF1A1, PRKAA2, EIF4B, TIPE2, GAPVD1,
PKP2, HDAC4, CDC25C
